Organism: Homo sapiens
Source: Harmonizome dataset HPO Gene-Disease Associations
Set type: phenotype
Association: gene-phenotype associations by mapping disease genes to disease phenotypes
Measurement: association by data aggregation

Genes (80):
AKT1 APC AXIN1 AXIN2 B3GLCT BAX BMP15 BMPR1A BMPR1B BUB1B CDH1 CLPP COL3A1 CREBBP CTNNB1 CYP11B1 DCAF17 DCC DHCR7 DHH EP300 EPCAM ESCO2 FGFR3 FH
FLCN FRAS1 FREM2 GATA3 GRIP1 HCCS HMGA2 HNF1B HOXA13 HYLS1 IRF6 ITGA8 KLLN KRAS LARS2 LRP2 LRRFIP2 MCC MKS1 MLH1 MLH3 MNX1 MSH2 MSH6 NRAS
PAX2 PDGFRL PHGDH PIK3CA PMS1 PMS2 PTEN PTPN12 PTPRJ RAD54B RARB RBM8A RET RPS6KA3 SALL1 SDHB SDHC SDHD SETBP1 SF3B4 SMAD3 STK11 STRA6 TGFBR1 TGFBR2
THOC6 TNXB TP53 WNT4 WNT7A

Set: abnormality of the uterus
An abnormality of the uterus. (Human Phenotype Ontology, HP_0000130)
Link: http://compbio.charite.de/hpoweb/showterm?id=HP:0000130
